Organism: Caenorhabditis elegans
Source: WormEnrichr library GO Biological Process 2018
Set type: genes annotated to a Gene Ontology biological process

Genes (26):
- rsp-6 (putative splicing factor, arginine/serine-rich 6)
- fox-1 (Sex determination protein fox-1)
- mfap-1 (Microfibrillar-associated protein 1)
- rsp-4 (putative splicing factor, arginine/serine-rich 4)
- etr-1 (RRM domain-containing protein)
- rpl-12 (Large ribosomal subunit protein uL11)
- smu-2 (Smu-2 suppressor of mec-8 and unc-52 protein)
- smu-1 (Smu-1 suppressor of mec-8 and unc-52 protein)
- rsp-2 (putative splicing factor, arginine/serine-rich 2)
- uaf-1 (Splicing factor U2AF 65 kDa subunit)
- asd-2 (K Homology domain-containing protein;RNA-binding protein asd-2)
- rnp-5 (RRM domain-containing protein)
- mbl-1 (Muscleblind-like protein)
- rsp-8 (RNA-binding protein;RRM domain-containing protein)
- rsp-3 (putative splicing factor, arginine/serine-rich 3)
- Y53G8AR.9 (C3H1-type domain-containing protein)
- asd-1 (RRM domain-containing protein)
- rbd-1 (RRM domain-containing protein)
- rnp-8 (RRM domain-containing protein)
- sup-12 (RRM domain-containing protein)
- exc-7 (RRM domain-containing protein)
- spn-4 (RRM domain-containing protein)
- unc-75 (RRM domain-containing protein)
- ZK616.1 (RRM domain-containing protein)
- Y57G11A.5 (RRM domain-containing protein)
- rnp-4 (RNA-binding protein rnp-4)

Gene list: regulation of mRNA splicing, via spliceosome (GO:0048024)
